# SUMF1

Organism: Homo sapiens
Source: Enrichr library BioPlex 2017
Set type: proteins that physically interact with the named protein or belong to its complex
Resource: http://bioplex.hms.harvard.edu/

Genes (13):
- IFNA21 (interferon alpha 21)
- GNS (glucosamine (N-acetyl)-6-sulfatase)
- FUCA1 (alpha-L-fucosidase 1)
- ERP44 (endoplasmic reticulum protein 44)
- TAFAZZIN (tafazzin, phospholipid-lysophospholipid transacylase)
- STIM2 (stromal interaction molecule 2)
- IDS (iduronate 2-sulfatase)
- CTRC (chymotrypsin C)
- ARSA (arylsulfatase A)
- PNLIP (pancreatic lipase)
- OMD (osteomodulin)
- STS (steroid sulfatase)
- ARSG (arylsulfatase G)
